Organism: Homo sapiens
Source: Enrichr library Rummagene transcription factors
Set type: gene sets mined from supplementary tables of open-access papers
Resource: https://rummagene.com/

Genes (47):
CREBBP, KNL1, CBFA2T3, CBFB, CHD4, CCDC6, CREB3L2, DDX10, CREB3L1, BRD4, EIF4A2, ERC1, CUX1, BCORL1, DDIT3, EPAS1, CCNB1IP1, ELL, CAMTA1, EP300, CNBP, ELK4, DDX3X, DDX6, EPS15,
CD79A, CDH11, CNOT3, DNM2, CLIP1, CTCF, CARD11, EBF1, EIF3E, ETNK1, DDX5, CACNA1D, CRTC1, ELF4, CANT1, CD79B, CASP8, BCL11B, DAXX, CBLB, CALR, BIRC3

Gene list: PMC8899028-Table 1.docx-0-BCL11A BCL11A
Study: PMC8899028
